Uncharacterized-3 iModulon
Pseudomonas aeruginosa PAO1, iModulonDB, dataset precise411

Category: Uncharacterized
Method: independent component analysis of an RNA expression compendium
Expression variance explained: 0.21%

Member genes:
- ahpC (PA0139): alkyl hydroperoxide reductase [Post-translational modification, protein turnover,and chaperones]
- ahpF (PA0140): alkyl hydroperoxide reductase [Post-translational modification, protein turnover,and chaperones]
- PA0249: acetyltransferase [Transcription]
- PA0250: hypothetical protein [Signal transduction mechanisms]
- PA0848: alkyl hydroperoxide reductase [Post-translational modification, protein turnover,and chaperones]
- trxB2 (PA0849): thioredoxin reductase [Energy production and conversion]
- PA1942: hypothetical protein
- PA2868: hypothetical protein [Replication, recombination and repair]
- snr1 (PA3032): cytochrome C Snr1 [Energy production and conversion]
- PA3237: hypothetical protein [Function unknown]
- PA3287: hypothetical protein [Function unknown]
- PA4612: hypothetical protein [Function unknown]
- katB (PA4613): catalase [Energy production and conversion]
- PA5546: hypothetical protein [Cell wall/membrane/envelope biogenesis]
